Organism: Homo sapiens
Source: DSigDB
Evidence: PubChem bioassay activity

Targets (4):
- AR (androgen receptor): Potency 18.9959 uM
- TDP1 (tyrosyl-DNA phosphodiesterase 1): Potency 2.6609 uM; Potency 2.9855 uM
- CYP19A1 (cytochrome P450 family 19 subfamily A member 1): Potency 7.4978 uM
- PPARD (peroxisome proliferator activated receptor delta): Potency 26.6011 uM; Ratio Potency (uM) 33.4889 uM

Compound: PENFLURIDOL
